# acoustic neuroma

Organism: Homo sapiens
Source: Rat Genome Database disease ontology annotations
Evidence codes: IAGP association of genotype and phenotype; IDA direct assay; IEP expression pattern

A benign SCHWANNOMA of the eighth cranial nerve (VESTIBULOCOCHLEAR NERVE), mostly arising from the vestibular branch (VESTIBULAR NERVE) during the fifth or sixth decade of life. Clinical manifestations include HEARING LOSS; HEADACHE; VERTIGO; TINNITUS; and FACIAL PAIN. Bilateral acoustic neuromas are associated with NEUROFIBROMATOSIS 2. (From Adams et al., Principles of Neurology, 6th ed, p673)

Genes annotated directly (13):
- FGFR1 (fibroblast growth factor receptor 1): disease progression, IEP PMID:15354013
- ARTN (artemin): IEP PMID:19937367
- GDNF (glial cell derived neurotrophic factor): IEP PMID:19937367
- IGF1 (insulin like growth factor 1): susceptibility, IEP PMID:21788435
- IGFBP3 (insulin like growth factor binding protein 3): susceptibility, IEP PMID:21788435
- CYP2E1 (cytochrome P450 family 2 subfamily E member 1): IAGP PMID:12540498
- SMARCB1 (SWI/SNF related BAF chromatin remodeling complex subunit B1): IAGP from ClinVar PMID:17576681
- NF2 (NF2, moesin-ezrin-radixin like (MERLIN) tumor suppressor): IAGP from ClinVar; IAGP from ClinVar PMID:25741868; IEP PMID:20600642
- CAV1 (caveolin 1): IEP PMID:20881564
- ERCC2 (ERCC excision repair 2, TFIIH core complex helicase subunit): susceptibility, IAGP PMID:20150366
- CDKN1A (cyclin dependent kinase inhibitor 1A): IEP PMID:20600642
- BDNF (brain derived neurotrophic factor): IEP PMID:19937367
- VEGFA (vascular endothelial growth factor A): IDA PMID:14660915

Identifier: DOID:12689
Synonyms: acoustic neurilemmoma; acoustic neurilemmomas; Acoustic Neurilemoma; acoustic neurilemomas; Acoustic Neurinoma; Acoustic Neurinomas
Parent terms: is a vestibulocochlear nerve disease; is a neurilemmoma; is a Otorhinolaryngologic Neoplasms
Child terms with annotated genes: vestibular schwannomatosis (3)
